Organism: Mus musculus
Source: Alliance of Genome Resources disease annotations
Evidence codes: IEA electronic annotation; TAS traceable author statement

Associated genes (1):
- Atf6 (activating transcription factor 6): implicated, TAS (Atf6<tm1.1Rjk>) PMID:26029869 | implicated via orthology, IEA based on ATF6 (Hsa)

Disease: achromatopsia 7
An achromatopsia that has material basis in homozygous or compound heterozygous mutation in the ATF6 gene on chromosome 1q23.
Identifier: DOID:0110009
Synonyms: ACHM7; ATF6-related condition; ATF6-RELATED DISORDERS
Parent terms: is a autosomal recessive disease; is a achromatopsia
